Structure: anal canal epithelium
Species: Mus musculus
Database: Alliance of Genome Resources curated wild-type expression
Identifier: EMAPA:18835
Parent terms: is a alimentary system epithelium; part of anal canal; part of anal canal mucosa
Child terms with annotated genes: anal canal caudal part epithelium (1)
Aspect: anatomical structure

Genes expressed here (6):
- Grhl3 (grainyhead like transcription factor 3): (TS23, RNA in situ) PMID:14608380
- Krt5 (keratin 5): (TS28, immunohistochemistry) PMID:23620512
- Krt8 (keratin 8): (TS23, RNA in situ) PMID:21267068
- Lypd3 (Ly6/Plaur domain containing 3): (TS28, immunohistochemistry) PMID:21339181; (TS25, immunohistochemistry) PMID:21339181; 5 more
- Psca (prostate stem cell antigen): (TS25, RNA in situ) PMID:11238029
- Trp63 (transformation related protein 63): (TS28, immunohistochemistry) PMID:23620512

Further genes annotated to more specific terms (1):
- Serpina5 (serine (or cysteine) peptidase inhibitor, clade A, member 5)
